response to heat
Sus scrofa, Gene Ontology annotations

Any process that results in a change in state or activity of a cell or an organism (in terms of movement, secretion, enzyme production, gene expression, etc.) as a result of a heat stimulus, a temperature stimulus above the optimal temperature for that organism.

Identifier: GO:0009408
Parent terms: is a response to stress; is a response to temperature stimulus
Child terms with annotated genes: heat acclimation (3); cellular response to heat (26)
Aspect: biological process
Evidence codes: IBA biological aspect of ancestor; IEA electronic annotation; ISS sequence or structural similarity

Genes annotated directly (4):
- CKM (creatine kinase, M-type): involved in, ISS
- LRP11 (LDL receptor related protein 11): involved in, ISS (occurs in amygdala)
- HSP90AA1 (heat shock protein 90 alpha family class A member 1): involved in, ISS
- SOD1 (superoxide dismutase 1): involved in, ISS

Genes annotated directly: involved in, IEA (13):
- CRNN (cornulin)
- DNAJA1 (DnaJ heat shock protein family (Hsp40) member A1)
- DNAJA2 (DnaJ heat shock protein family (Hsp40) member A2)
- DNAJA3 (DnaJ heat shock protein family (Hsp40) member A3)
- DNAJA4 (DnaJ heat shock protein family (Hsp40) member A4)
- EIF2B5 (eukaryotic translation initiation factor 2B subunit epsilon)
- GCLC (glutamate-cysteine ligase catalytic subunit)
- MAP2K7 (mitogen-activated protein kinase kinase 7)
- MTOR (mechanistic target of rapamycin kinase)
- NMI (N-myc and STAT interactor)
- PSIP1 (PC4 and SFRS1 interacting protein 1)
- SCN11A (sodium voltage-gated channel alpha subunit 11)
- TRPM2 (transient receptor potential cation channel subfamily M member 2)

Genes annotated directly: involved in, IBA (4):
CRYAA HSPB1 HSPB6 CRYAB

Further genes annotated to more specific terms (23):
DAXX, RBBP7, HSP90AB1, SLU7, DNAJB1, TCIM, FGF1, CLPB, HSF1, BAG3, NUP160, HSBP1, HSBP1L1, PRKACA, IER5, HIKESHI, IL1A, HTRA2, TRPV1, VCP, HMOX1, SUMO1, HSPA6
